Organism: Drosophila melanogaster
Source: Alliance of Genome Resources curated wild-type expression

Genes expressed here (8):
- tim (timeless): (adult stage, immunohistochemistry) PMID:16856134; (adult stage, immunohistochemistry) PMID:17099895
- per (period): (adult stage, immunohistochemistry) PMID:16176360; (adult stage, immunohistochemistry) PMID:16856134; 1 more
- FMRFa (FMRFamide): (adult stage, in situ reporter) PMID:16856134
- TrpA1 (Transient receptor potential cation channel A1): (adult stage, in situ reporter) PMID:24367706; (adult stage, in situ reporter) PMID:23595730
- AstA (Allatostatin A): (adult stage, in situ reporter) PMID:30719975
- cyc (cycle): (third instar larval stage, in situ reporter) PMID:26041931; (adult stage, in situ reporter) PMID:26041931
- AstC (Allatostatin C): (adult stage, immunohistochemistry) PMID:30554904; (adult stage, RNA in situ) PMID:30554904
- Clk (Clock): (pupal stage P6, in situ reporter) PMID:26041931; (adult stage, in situ reporter) PMID:19755581; 19 more

Structure: adult LP neuron
Adult period-expressing neuron with its soma in the cell body rind of the posterior lateral protocerebrum, medial to the LNd cluster (Shafer et al., 2006; Helfrich-Forster, 2005; Reinhard et al., 2022). Its neurite bifurcates in the superior clamp, sending branches to the superior lateral and superior medial protocerebra, where it arborizes (Reinhard et al., 2022). It is cholinergic and expresses the Allatostatin A, Allatostatin C and Diuretic hormone 31 neuropeptides at varying levels throughout the day (Diaz et al., 2019; Ni et al., 2019; Reinhard et al., 2022; Reinhard et al., 2024). It also expresses Dh44 (Reinhard et al., 2024). It is involved in regulation of circadian sleep and activity levels (Ni et al., 2019; Reinhard et al., 2022). There are around three of these cells per hemisphere, with one having a slightly broader arborization pattern and a different connectivity profile compared to the other two (Reinhard et al., 2022).
Identifier: FBbt:00007432
Synonyms: lateral posterior neuron; LPN; LPN-AstA; PLP neuron
Parent terms: is a supraesophageal ganglion neuron; is a allatostatin A neuron; is a allatostatin C neuron; is a Dh31 neuron; is a adult Dh44 neuron of brain; is a adult cholinergic neuron; is a adult pacemaker neuron
